Organism: Sus scrofa
Source: Gene Ontology annotations
Aspect: biological process
Evidence codes: IEA electronic annotation; ISS sequence or structural similarity

Genes annotated directly (5):
- FITM2 (fat storage inducing transmembrane protein 2): involved in, IEA; ISS
- FUNDC2 (FUN14 domain containing 2): involved in, ISS
- LDAH (lipid droplet associated hydrolase): involved in, IEA
- NR1H4 (nuclear receptor subfamily 1 group H member 4): involved in, IEA
- PNPLA2 (patatin like phospholipase domain containing 2): involved in, IEA

GO term: intracellular triglyceride homeostasis
A homeostatic process involved in the maintenance of a steady state level of triglyceride within a cell.
Identifier: GO:0035356
Synonyms: cellular triglyceride homeostasis
Parent terms: is a intracellular chemical homeostasis; is a triglyceride homeostasis
